Organism: Homo sapiens
Source: Harmonizome dataset GO Biological Process Annotations 2015
Set type: biological process

Genes (114):
NDNF, CNTN2, ASPM, PRKG1, CXCR4, CDK5, APBB1, LMX1B, CXCL12, SPOCK1, VAX1, RAPGEF2, FZD3, TOP2B, TUBB2B, FGF13, NDN, BARHL2, KATNA1, GATA3, PTK2, NRP1, OLIG3, LHX1, PSEN1,
DRD2, MYH10, CDK5R2, NTRK3, FEZF2, CTNNB1, ASTN1, DCC, KIRREL3, ROBO3, DCDC2, NKX2-1, NTN1, NR2F1, PAX6, YWHAE, APBB2, DNER, MARK2, FGFR1, DRGX, CELSR1, ALKBH1, CDKL5, NAV1,
MNX1, PEX7, BAX, DRD1, ARX, ATOH1, NDE1, SRF, GAS6, MATN2, CHL1, FBXO45, NEUROD4, BARHL1, SOX1, TLX3, NRCAM, MEF2C, SEMA3A, PEX2, NTRK2, MAPT, FYN, DCX, DCLK1,
CCR4, ASCL1, MDGA1, CELSR3, DDIT4, PAFAH1B1, ITGA3, ELP3, LHX6, FEZF1, GJA1, USP9X, NDEL1, NR4A2, GPM6A, POMGNT2, PCNT, RELN, NR2F2, NEUROG2, DAB1, CELSR2, PITX2, CCKAR, DISC1,
PEX13, KIAA0319, DNAAF4, MARK1, AXL, TWIST1, CCK, SATB2, TBX20, POMK, CDK5R1, GFRA3, ESR2, PHOX2B

Gene list: neuron migration
The characteristic movement of an immature neuron from germinal zones to specific positions where they will reside as they mature. (Gene Ontology, GO_0001764)
Link: http://amigo.geneontology.org/amigo/term/GO:0001764
